Organism: Saccharomyces cerevisiae S288C
Source: Gene Ontology annotations
Aspect: cellular component
Evidence codes: IBA biological aspect of ancestor; IDA direct assay; IPI physical interaction

Genes annotated directly (2):
- ILV2: part of, IDA PMID:10213630; IPI PMID:16390333; IBA
- ILV6: part of, IDA PMID:10213630; IPI PMID:16390333; IBA

GO term: acetolactate synthase complex
A dimeric (a large and a small chain) or tetrameric (two large and two small chains) enzyme complex. Catalyzes the formation of acetolactate from pyruvate.
Identifier: GO:0005948
Synonyms: acetohydroxyacid synthase complex
Parent terms: is a transferase complex; part of cytoplasm
